# AP-2 adaptor complex

Organism: Macaca mulatta
Source: Gene Ontology annotations
Aspect: cellular component
Evidence codes: IBA biological aspect of ancestor; IEA electronic annotation

A heterotetrameric AP-type membrane coat adaptor complex that consists of alpha, beta2, mu2 and sigma2 subunits, and links clathrin to the membrane surface of a vesicle, and the cargo receptors during receptor/clathrin mediated endocytosis. Vesicles with AP-2-containing coats are normally found primarily near the plasma membrane, on endocytic vesicles. In at least humans, the AP-2 complex can be heterogeneric due to the existence of multiple subunit isoforms encoded by different alpha genes (alphaA and alphaC).

Genes annotated directly (9):
- AP2A1 (adaptor related protein complex 2 subunit alpha 1): part of, IEA; IBA
- AP2A2 (adaptor related protein complex 2 subunit alpha 2): part of, IEA; IBA
- AP2B1 (adaptor related protein complex 2 subunit beta 1): part of, IEA
- AP2M1 (adaptor related protein complex 2 subunit mu 1): part of, IBA; IEA
- AP2S1 (adaptor related protein complex 2 subunit sigma 1): part of, IEA
- EPS15 (epidermal growth factor receptor pathway substrate 15): part of, IEA
- SLC18A3 (solute carrier family 18 member A3): part of, IBA
- STON2 (stonin 2): part of, IBA
- TBC1D5 (TBC1 domain family member 5): colocalizes with, IEA

Identifier: GO:0030122
Synonyms: HA2; HA2 clathrin adaptor
Parent terms: is a clathrin adaptor complex; is a plasma membrane protein complex; part of clathrin coat of endocytic vesicle; part of clathrin coat of coated pit
